Gene list: lamellar body
Species: Homo sapiens
Database: Harmonizome dataset GO Cellular Component Annotations 2015
Description: A membrane-bounded organelle, specialized for the storage and secretion of various substances (surfactant phospholipids, glycoproteins and acid phosphates) which are arranged in the form of tightly packed, concentric, membrane sheets or lamellae. Has some similar properties to, but is distinct from, a lysosome. (Gene Ontology, GO_0042599)
Link: http://amigo.geneontology.org/amigo/term/GO:0042599
Set type: cellular component

Genes (11):
- ABCA12 (ATP binding cassette subfamily A member 12)
- ABCA3 (ATP binding cassette subfamily A member 3)
- CTSH (cathepsin H)
- KLK5 (kallikrein related peptidase 5)
- KLK7 (kallikrein related peptidase 7)
- LAMP1 (lysosome associated membrane protein 1)
- NAPSA (napsin A aspartic peptidase)
- RAB7A (RAB7A, member RAS oncogene family)
- SFTPC (surfactant protein C)
- SMPD1 (sphingomyelin phosphodiesterase 1)
- SPINK5 (serine peptidase inhibitor Kazal type 5)
